phagocytic cup
Homo sapiens, Gene Ontology annotations

An invagination of the cell membrane formed by an actin dependent process during phagocytosis. Following internalization it is converted into a phagosome.

Identifier: GO:0001891
Parent terms: is a cellular anatomical structure; part of plasma membrane
Aspect: cellular component
Evidence codes: IBA biological aspect of ancestor; IDA direct assay; IEA electronic annotation; ISS sequence or structural similarity

Genes annotated directly (15):
- AGER (advanced glycosylation end-product specific receptor): located in, IDA PMID:35974093; IEA
- ABCA7 (ATP binding cassette subfamily A member 7): located in, ISS (existence overlaps phagocytosis); IEA
- HAVCR1 (hepatitis A virus cellular receptor 1): located in, IDA PMID:18414680; IEA
- CORO1A (coronin 1A): located in, IDA (part of mature neutrophil) PMID:17442961
- AIF1 (allograft inflammatory factor 1): located in, ISS; ISS (part of microglial cell); IEA
- ARHGAP12 (Rho GTPase activating protein 12): located in, IDA PMID:26465210
- MEGF10 (multiple EGF like domains 10): is active in, IBA | located in, IDA PMID:17205124; IEA
- TICAM2 (TIR domain containing adaptor molecule 2): located in, IDA PMID:30883606; IEA
- ARHGAP25 (Rho GTPase activating protein 25): is active in, IBA | located in, IDA PMID:26465210
- SH3BP1 (SH3 domain binding protein 1): located in, IDA PMID:26465210; IEA
- LCP1 (lymphocyte cytosolic protein 1): located in, ISS
- TLR4 (toll like receptor 4): located in, IDA PMID:30883606
- RACK1 (receptor for activated C kinase 1): located in, IDA PMID:21347310; IEA
- RAB11FIP2 (RAB11 family interacting protein 2): is active in, IBA | located in, IDA PMID:30883606; IEA
- BIN2 (bridging integrator 2): colocalizes with, IDA PMID:23285027; IBA | located in, IEA

Genes annotated directly: located in, IEA (12):
ANXA1 CDC42SE2 CLEC4E DNM2 IRGM MCOLN1 PEAR1 PIP5K1C RAC1 SNX5 SYT11 TRIP10

Genes annotated directly: located in, ISS; IEA (4):
- RAB31 (RAB31, member RAS oncogene family)
- MYO1G (myosin IG)
- TNF (tumor necrosis factor)
- ADGRB1 (adhesion G protein-coupled receptor B1)
